Well-differentiated liposarcoma
Homo sapiens, Orphanet rare diseases and associated genes

Well-differentiated liposarcoma (WDLS), the most common type of liposarcoma (LS), is a slow growing, painless tumor usually located in the retroperitoneum or the limbs. It is composed of proliferating mature adipocytes.

Identifier: ORPHA:99971
Parent terms: is a Liposarcoma

Associated genes (3):
- CDK4 (cyclin dependent kinase 4): role in the phenotype
- HMGA2 (high mobility group AT-hook 2): role in the phenotype
- MDM2 (MDM2 proto-oncogene): role in the phenotype
